male sterile
Caenorhabditis elegans, WormBase phenotype annotations

X0 animals fail to generate viable cross-progeny.

Identifier: WBPhenotype:0000692
Parent terms: is a sterile; is a male fertility reduced
Child terms with annotated genes: male sperm fertilization defect (11)

Genes whose perturbation gives this phenotype (24):
- let-23 (Receptor tyrosine-protein kinase let-23;receptor protein-tyrosine kinase): (allele) WBPaper00001404
- che-3 (Cytoplasmic dynein 2 heavy chain 1): (allele) WB:WBVar00143763
- zyg-3: (allele) WB:WBVar00000353
- R10H10.3 (CUB domain-containing protein): (allele) WBPaper00002181
- mdt-6 (Mediator of RNA polymerase II transcription subunit 6): (RNAi) WBPaper00004853
- spe-49 (Dendritic cell-specific transmembrane protein-like domain-containing protein): (allele) WBPaper00054272
- spe-45 (Ig-like domain-containing protein): (allele) WBPaper00048995
- vab-10 (Calponin-homology (CH) domain-containing protein;GAR domain-containing protein;Microtubule-actin cross-linking factor 1;Nesprin-1;Spectrin beta chain): (allele) WBPaper00040080
- spe-26 (Spermatocyte protein spe-26): (allele) WBPaper00002181
- let-1: (allele) WB:WBVar00089039
- che-2 (WD_REPEATS_REGION domain-containing protein): (allele) WB:WBVar00143695
- mab-23 (DM domain-containing protein mab-23): (allele) WBPaper00005463
- mus-101 (BRCT domain-containing protein): (allele) WB:WBVar00000351
- hmg-1.2 (High mobility group protein 1.2): (allele) WBPaper00003453; (RNAi) WBPaper00003453
- him-6 (RecQ-like DNA helicase blm-1): (allele) WB:WBVar00143997
- spe-42 (Dendritic cell-specific transmembrane protein-like domain-containing protein): (allele) WBPaper00026766; (allele) WBPaper00038162
- sacy-1 (RNA helicase): (allele) WBPaper00041364
- ife-1 (Eukaryotic translation initiation factor 4E-1;eIF-4F 25 kDa subunit): (allele) WBPaper00037963; (RNAi) WBPaper00004940
- spe-4 (Presenilin spe-4): (allele) WBPaper00001612
- egl-8 (1-phosphatidylinositol 4,5-bisphosphate phosphodiesterase;1-phosphatidylinositol 4,5-bisphosphate phosphodiesterase beta egl-8;Phosphoinositide phospholipase C): (RNAi) WBPaper00026608
- lin-27: (allele) WB:WBVar00000363
- nhr-23 (Nuclear hormone receptor family member nhr-23): (allele) WBPaper00060545
- acaa-2 (3-ketoacyl-CoA thiolase, mitochondrial): (allele) WBPaper00037963
- fer-6: (allele) WBPaper00001075

Further genes annotated to more specific terms (10):
- C17D12.19
- dcr-1 (Death-promoting deoxyribonuclease)
- ego-1 (RNA-directed RNA polymerase)
- eri-3 (Reverse transcriptase domain-containing protein)
- fer-1 (C2 domain-containing protein;Sperm vesicle fusion protein fer-1)
- mib-1 (RING-type domain-containing protein)
- spe-11 (Spermatocyte protein spe-11)
- spe-13
- spe-8 (Spermatocyte protein spe-8)
- spe-9 (Sperm transmembrane protein 9)
